GO term: neutrophil extracellular trap
Species: Rattus norvegicus
Database: Gene Ontology annotations
Description: Extracellular microbicidal structure composed of nuclear chromatin, histones and granular antimicrobial proteins. Histones and several neutrophil granule proteins associated with the DNA framework damage entrapped microorganisms.
Identifier: GO:0140644
Parent terms: is a extracellular membraneless organelle
Aspect: cellular component
Evidence codes: IEA electronic annotation; ISO sequence orthology

Genes annotated directly (2):
- Elane (elastase, neutrophil expressed): is active in, IEA; ISO
- Mpo (myeloperoxidase): is active in, ISO | located in, ISO | part of, IEA
